Organism: Mus musculus
Source: ChIP-Atlas target genes
Method: ChIP-seq peaks within 1 kb of the transcription start site, averaged over public experiments; at most 1,000 genes are listed

Genes ranked by mean peak score (1000):
H2-T7, Tlx2, Aldh1a2, Nr5a1, Plxnd1, Chmp6, Tal1, Adra1d, Cgas, Alx3, Adrb1, Ptger3, Fam43b, Sema5b, Sowaha, Npr1, Tox2, Neurod2, Obscn, Begain, Cdk5r2, Nkx2-4, H2-Q9, H2-Q7, Gata5,
Trank1, Ikzf3, Sox18, Bmp6, D430041D05Rik, 1110032F04Rik, Cyp1b1, Plxna4, Tnxb, Ca7, Smim32, Fstl4, Tmem178, Map3k21, Rasgrf1, Foxe3, Bhlhe23, Ptf1a, 2810459M11Rik, Hoxd13, Gm13889, Fgfr3, Atoh8, Igfbp5, Rtn4rl1,
Cdh22, Spon1, Tafa2, Crybg1, Fbn2, Sidt1, Disc1, Rassf10, Kcnk9, Maml3, Npr3, Sspn, Grm6, Rprml, Shisa6, Kmt2a, Pfdn4, Cyp24a1, Kcnk13, Coch, Cxcl12, Alx4, Efhd1, Trim2, Sox9,
Emilin3, Pkp1, Nefl, Hs3st3a1, Efcc1, Plxnc1, Fgf3, Mafa, Ankrd63, Doc2b, Alx1, Shisa3, Ndnf, Prss12, Gm10710, Dchs2, Trp73, C1ql2, Zar1, Rasd2, Gsg1l, Nwd2, Avpr1a, Rbfox3, Sdk2,
Pou3f1, Mdga2, Tril, Zbtb16, Pxdc1, Htra1, Ngef, Nfix, Kcna1, Syt6, Tlx3, Znrf4, Grem1, Tmem132e, Ltbp2, Grm4, Hspa1l, Hspa1a, Tbx21, Gpr88, Hspa1b, Ihh, Fibcd1, Wnt7a, Nptx1,
Hs6st3, Frzb, Asmt, Cdc50b, Nfia, Crhr1, Cxcr4, Pax7, Fhdc1, Slc24a4, Adamts2, Zfp703, Stk39, Gnal, Nell1, Cacna1c, Sez6l, Fat4, Ffar4, Lrrc38, Hs3st2, Ntng1, Npy, Wnt3a, Neurog1,
Fgf5, Rax, Col27a1, H2-Q10, Crebl2, Bmp2, Dmbx1, Ovol1, Pcdhac2, Ecel1, Rnf150, Klf14, Slc6a20a, Trhde, Fgf8, Ankrd33b, Ptpru, Atp8b1, Barx2, Abtb3, Fgf16, Kif26b, Spag6, Msx3, Lmo2,
Slc30a3, Ebf1, Dlx3, Egr4, H60b, Megf11, Shisa8, Prok2, Tgfbr3, Lratd2, Lhx8, Alkal2, Snx17, Eif2b4, Esrrg, Foxq1, Foxp1, 9430015G10Rik, Kcnk12, Plk5, Foxd4, Bnc1, Shisa9, Ptch1, Sox6,
Atf6, Tbc1d1, Nbl1, Fgf15, Oxtr, Tdrd6, Mfsd2a, Twist2, Gsc, Ghsr, Foxl1, Svep1, Sel1l3, Rarres1, Tmem163, Gbx1, Rptor, Fli1, Osbpl6, Sgpp2, Itprip, Ak5, Slc35d3, Lingo1, Snap91,
Hcn4, Ikzf1, Flt1, Wnt6, Col19a1, Fzd2, Zmiz1, Gcnt4, Ptprt, Col12a1, Flnc, Jph1, Foxd2, Fam20c, Hoxd9, Frem2, Olig1, Slc18a3, Abhd15, Adcy8, Dnaja4, Cacna2d3, Foxi3, Trio, Pole3,
4933430I17Rik, Sfrp5, Eya4, Lox, Sntb1, Kcng3, T, Fzd1, Scn4b, Prdm6, Creb5, Elfn1, Fgf12, Caln1, Cdkn2c, Col4a2, Col4a1, Nhsl2, Rgs7bp, Cacna1g, Gspt1, Gnas, Npas2, Dsp, Dlgap2,
Dnajc16, Fbn1, Ca10, Tfap2b, Ascl2, Wnt2b, Kcnd3, Esrrb, Csmd1, Maf, Nr2e1, Sh3rf3, Gjb2, Prrx1, Kctd8, Inhbb, Gm266, Lrrc7, Fezf1, C2cd4d, Vash2, Gsx2, Lingo2, Pth1r, Ppm1l,
Hoxd1, Hspa2, Reln, Nefm, Ube2ql1, Hoxd3, Lhx2, Pcgf5, Gad2, Grm8, Tpm1, Ptprm, Slc9a2, Syt12, Sphk1, Hoxa13, Irf2, Gfra2, Gpr176, Ankrd34b, Dpf3, Bhlha9, Erbb4, Bean1, Cacnb4,
Dmrt2, Adamts5, Rassf5, Ascl1, Amer2, BC034090, Emx2, Pcsk5, Aqp5, Adra2a, Eomes, Pde3b, Zfp467, Cabp7, Gpr25, Ephb1, Myrip, Jakmip3, Dlk1, Pou4f3, Onecut1, Gpc6, Gpr50, Cnih3, Kcnk2,
Tbc1d30, Kctd12, Glis1, Ovol2, Grin2a, Rhbdl3, Runx2, Mcidas, Pak6, Glis3, Cebpa, Pdgfra, Lrrc10b, Kcna2, Man1c1, Grb10, Runx3, Nog, Pknox2, Ralyl, Fut4, Kdr, Trib2, Tacstd2, Prkce,
Pitpnm3, Ppp1r3d, Fam217b, Sstr1, Ntrk3, Nrp1, Gsc2, Cdh8, Fjx1, Bhlhe22, Galnt17, Prr35, Anks1b, Kcnj4, Adora1, Ppp1r1b, Smarcal1, Ltk, Wnt4, Runx1t1, Phlda2, Pkdcc, Epha5, Itpripl2, Nkx2-9,
Cdh4, Fras1, Irf5, Zfpm2, Rgs10, Tmem132b, H2-K1, Col13a1, Dpysl4, Ripk4, Kcna3, Tent5c, Dach1, Kl, Pou4f2, Vax1, Tbx18, Adra2b, Chrm3, Cdkn1c, Kcna6, Syndig1, Rbm20, Mapt, Slc1a2,
Tmem229a, Hdgfl3, Kcng2, Paqr9, Mdga1, Adcy5, Foxd1, Jun, St8sia6, Fgfr2, Cdk14, Foxe1, Grhl2, Prdm16, Nsg1, Zhx2, Syt2, Gdf6, Tmem178b, Emx1, C1ql1, Hes5, Igsf21, Garem2, 3110082J24Rik,
Samd5, Neurog2, Dll4, Zic1, Smad6, Tbcd, Adgrl3, Grid1, Tbr1, Wnt9b, Ebf4, Inafm2, Hr, Kcnc4, Tfap2e, Pigu, Limch1, Chst8, Cdkn1a, Emilin2, Hoxc11, Cdc20b, Adamts1, Adamtsl3, Igf2,
Fgf13, Sox7, Piezo2, Nptxr, Fitm2, Wrap73, Ctif, Lrrfip1, Sorcs3, Galnt3, Cenpu, Slc35f3, Pparg, Tbx2, Gcgr, Nrxn1, Usp5, Cdca3, Lrrc75b, Tpbgl, Wnk2, Cd83, Lhx9, Med6, Npnt,
Foxc2, Nos1ap, Pdzrn4, Klhl29, Ier5, Dnajc22, Cdx2, Cyp26a1, Arhgap9, Foxf2, Sox4, Galnt16, Nol4, Tbc1d4, Gabra5, Rasgrf2, Ret, Bmp3, Adam12, Zfhx4, Six2, Vsx2, Tmem271rt, Elfn2, Nos2,
Col26a1, Grm7, Fev, Sim2, Sass6, Six1, Scn5a, Samd4, Tll1, En2, Gad1, Insm2, Hoxc8, Ntrk2, Zbtb7c, Clmp, Lhx6, Crabp1, Tafa5, Twist1, Sgk3, Stk32c, C1ql3, Or2i1, Ajap1,
Bcan, Hmx3, Wt1, Abtb2, Ocln, Entrep2, Stac2, Cldn23, Kcnc2, Gas1, Spata18, Oasl1, Grin2b, Pax6, Prkch, Tlcd4, Clcf1, Tspan4, Polr2l, Slc6a17, Irx6, Hoxb6, Nt5c2, Olig3, Dok6,
Ssbp2, Eya2, Kirrel3, Fbll1, Slit1, Slc26a4, Arhgef26, Foxl2, Insyn1, Fat3, Smoc2, Scrib, Gdnf, Sertad4, St8sia2, Fyco1, Atg4c, Lrfn5, Fam163a, Sobp, Slc44a5, Pde10a, Chst2, Slc22a21, Wnt7b,
Cited1, Sgcz, Clptm1, Tmem74b, Dgat2, Prph, Hs3st3b1, Gfra1, Agap2, Lonrf3, Sypl2, Fam78a, Wscd1, Prkg1, Ly6h, Htr5b, Chst15, Zbtb42, Podxl, Nrcam, Sowahd, Wnt5b, Dlx2, Atp10a, Rab20,
Rflnb, Prcc, Isl1, Raet1e, Raet1a, Wnt11, Chsy3, Foxb1, Hivep2, Bcl2, Arg2, Ntn4, Fam181b, Jph3, Rai1, Srd5a2, Cxcl14, Egr2, Pbx3, Slc39a8, Cpne7, Igfbpl1, Dlx5, Barhl2, Hs3st4,
Fam90a1b, Apoo, Crmp1, Dusp4, Slc7a2, Cox6c, Shc3, Ppp1r3g, Vwa2, Adgrb2, Rgs9bp, Nalf1, Pax3, Dock10, Ptpn5, Efna5, Homer2, Egflam, Satb1, Gmfb, Tmem200a, Gpn3, Fam216a, Vgll2, Pthlh,
Erfl, Sv2c, Rnf217, Sox10, Evx2, Lmo1, Ajm1, Grin3a, Nfatc1, Cdh13, Slc6a4, Chst1, Parp8, Cd14, Galr1, Cables1, Hand2, Nat8l, Cacnb2, Rbl2, Grid2, Htra4, Lfng, Unc5c, Metrnl,
Dync1i2, Nefh, Ap1b1, Ripply2, Cbln2, Cpeb1, Colgalt2, Dll1, She, Nkx1-1, Nlgn1, Npbwr1, Serinc2, Nkd1, Fam131b, Kbtbd11, Bdnf, Pde3a, Tmem121b, Lhfpl3, Klrg2, Bmp7, Ntn1, Col15a1, Cdh11,
Prkg2, H2-L, H2-D1, Fem1al, Egr3, Htr1b, Cachd1, Osmr, Mnx1, Klhl40, Kctd1, Arhgap31, Sp8, Nt5e, B3gat2, Kcng1, Pdzrn3, Kcnk4, Arpp21, Sytl2, Rgs6, Col14a1, Sez6, Kif1a, Cacna1h,
Zeb2, Arl4c, Rrs1, Cnr1, Gata3, Rspo2, Slc6a2, Fam110c, Vstm2b, Hnf1b, Mast4, Ccno, Tmem132c, Vopp1, Gtf2f2, Nes, Itpr2, Vwc2, Gp1bb, Adamts3, Tmed2, Dgki, Fst, Clic6, Tsfm,
Adamts19, Mmp15, Casz1, Adamts8, B4galnt1, Galnt14, Cbfa2t3, Sim1, Hs3st5, Asic2, Dscaml1, Grin2c, Camk2b, Cux1, Kcnq5, Fam78b, Lats2, Adcyap1r1, Fam174b, Npas3, Lypd6b, Pcdh1, Cavin1, Scube1, Tmem200b,
Apba2, Syne2, Kcnma1, Mvk, Mmab, Adgra2, Sowahb, Corin, Wnt10b, Lmx1a, Card10, Lrrc26, Nudt13, Cacng4, Pabpc1l2a, Penk, Nrn1, Insm1, Pde8a, Slc4a4, Rtn4rl2, Camk2d, Shox2, Prr18, Irx3,
Tmcc3, Oxct2b, Cenps, Wnt9a, Hmga2, Flt3, Nr2f1, Irx1, Tiam2, Kcnq4, Unc5d, Slco3a1, Hlx, Clstn2, Thpo, Chrd, Bmp1, Trim47, Foxf1, Peg12, Gadd45g, Oprd1, Ntrk1, Man1a, Kcnq2,
Irs1, Gfra4, Shtn1, Fosl2, Dmrt3, Lipg, Pabpc1l2b, Foxo6, Ripor2, Epb41l3, Crhr2, Nrg3, Itpka, Igfbp4, Sox11, Sstr4, Kbtbd13, Wnt5a, Nav2, Ppp1r9b, Synm, Pou3f2, Nell2, Prob1, Hoxa11,
Zdhhc14, Csf1, Nhs, Aebp1, Sepsecs, Fignl2, Mafb, Vldlr, Mal, Hapln4, Rasef, Ppp3cc, Obi1, Celsr2, Adcy1, Sema6a, Cbln4, Ism1, Mroh5, Vax2, Nppc, Cygb, Otop1, Pitx2, Drd5,
Trim67, Hoxa10, Celf4, Bmper, Dipk1c, Bin1, Nkx6-1, Lrp2, Kcnf1, Epg5, Slc8a3, Eml6, Zfp949, Ppp2r2c, Adgrg6, St6gal2, Kcnk6, Hpse, Dtx4, Ufl1, Phf19, H2-Q2, Gsx1, Hs6st2, Nptx2,
Bcl11a, Col2a1, Enpp1, Bud13, Negr1, Fzd9, Lrrk1, H2-T13, St8sia5, Rpl3, Tmod1, Ucn, Lhfp, Rtn4r, Nxph1, Klhl18, Kif9, Dchs1, Mgst3, Tent5a, Bbs5, Gprc5c, Astn2, Kcnk10, Smim43,
Rnf228, Ccnd2, Prickle1, Slc60a1, Cpm, Chrna4, Mrpl19, Pde5a, Hs3st6, Lin7a, Gpr150, Mixl1, Cdh6, Shisal1, Lrrtm1, Hopx, St3gal1, Tmem132d, Aldh1a3, Slc43a1, Htr7, Klhdc8a, Rasl10a, Atxn1, Gab2,
Pitx3, Tox3, Lypd1, Slc45a3, Megf6, Gpc5, Esr2, Gtf2b, Trabd2b, Tyw3, Egfr, Cryz, Pgr, Chn2, Gabra2, Epas1, Hic1, Ripply3, Sema6d, Gucy2e, Peli2, Ddx41, Serpine2, Pold3, Hmx1

Factor: Pcgf2 (polycomb group ring finger 2)
